# fructose 1,6-bisphosphate 1-phosphatase activity

Organism: Bos taurus
Source: Gene Ontology annotations
Aspect: molecular function
Evidence codes: IBA biological aspect of ancestor; IEA electronic annotation; ISS sequence or structural similarity

Catalysis of the reaction: D-fructose 1,6-bisphosphate + H2O = D-fructose 6-phosphate + phosphate.

Genes annotated directly (2):
- FBP2 (fructose-bisphosphatase 2): enables, IEA; IBA
- FBP1 (fructose-bisphosphatase 1): enables, IEA; ISS; IBA

Identifier: GO:0042132
Parent terms: is a sugar-phosphatase activity
